# myocardial precursor

Organism: Danio rerio
Source: FishEnrichr library Phenotype GeneRIF Predicted zscore
Set type: genes predicted for the term from their co-expression with genes already linked to it

Genes (79):
ajuba, akap12b, akt2, alcamb, amotl2a, apela, arf1, bms1, cemip2, cers2b, crabp2b, ctnna1, cyp26a1, cyp2aa9, dld, dlx3b, dock1, dusp6, dvl2, efnb2b, elavl1a, ephb4b, etv4, fbl, fbn3,
fgf3, fgfr1a, fn1a, foxi1, frem1b, fzd7a, fzd7b, gata5, gata6, gli2b, gpc4, greb1, gspt1l, heatr1, her1, hes3, hmcn2, hoxb1a, hspb1, igf2bp1, ism1, jam3b, krt8, lama1, lama5,
lamb1a, mmp15b, msgn1, myf5, net1, nog1, nucleolin, pard6gb, pes1, plod1a, rock2a, ror2, ruvbl2, sae1, sec31a, sfrp1a, smarca4a, smo, snai1a, sulf1, tbxta, tcf3a, tfap2c, vangl2, vclb,
wls, wnt3a, wnt5b, ybx1
